# Single cell expression cluster 6: Plasmacytoid dendritic cells - Viral sensing & interferon response

Organism: Homo sapiens
Source: Human Protein Atlas

Genes (79):
ABHD15, AMBN, ATPAF2, BCL11A, BRF1, CBFA2T3, CCDC50, CHAF1A, CLEC4C, COL26A1, COMMD10, CTC1, CYSLTR1, DCANP1, DCK, ENSG00000256825, ENSG00000260272, ENSG00000267335, ERN1, ERP29, FCHO1, FCHSD2, FYTTD1, GZMB, IDH3A,
IFNA14, IFNB1, IL3RA, INPP4A, IRF4, IRF7, IRF8, KCNK10, KDM3B, KPTN, LILRA4, MAN2B1, MAP1A, MARCHF9, MIF4GD, MILR1, MYMX, N4BP2L1, NEK8, NFX1, NGLY1, NIBAN3, NOPCHAP1, OFD1, OR5B21,
PACSIN1, PHEX, PI4KA, PLD4, POLB, PPM1K, PPP1R14B, RABGAP1L, RPS6KA4, RUBCN, SEPHS1, SH2B3, SPIB, ST6GALNAC4, SULF2, SUSD1, TATDN3, TCL1A, TGIF2-RAB5IF, TLR7, TRAV38-2DV8, TTC24, UCP2, UNC93B1, VASH2,
VEGFB, VKORC1, ZFAT, ZNF791
